KIAA0196
Homo sapiens, miEAA, NPInter mature

microRNAs (90):
- hsa-miR-101-3p
- hsa-miR-103a-2-5p
- hsa-miR-106a-3p
- hsa-miR-107
- hsa-miR-1179
- hsa-miR-124-3p
- hsa-miR-145-3p
- hsa-miR-148b-3p
- hsa-miR-16-1-3p
- hsa-miR-16-2-3p
- hsa-miR-17-3p
- hsa-miR-181a-3p
- hsa-miR-181b-5p
- hsa-miR-181c-3p
- hsa-miR-181d-5p
- hsa-miR-1827
- hsa-miR-195-3p
- hsa-miR-19a-3p
- hsa-miR-19b-1-5p
- hsa-miR-19b-2-5p
- hsa-miR-2054
- hsa-miR-20a-3p
- hsa-miR-20b-3p
- hsa-miR-223-3p
- hsa-miR-25-3p
- hsa-miR-26b-3p
- hsa-miR-29a-3p
- hsa-miR-29b-1-5p
- hsa-miR-302a-3p
- hsa-miR-302f
- hsa-miR-3074-3p
- hsa-miR-30a-3p
- hsa-miR-30b-3p
- hsa-miR-30c-1-3p
- hsa-miR-30d-3p
- hsa-miR-30e-3p
- hsa-miR-3119
- hsa-miR-3140-3p
- hsa-miR-32-3p
- hsa-miR-324-3p
- hsa-miR-338-3p
- hsa-miR-340-3p
- hsa-miR-34a-3p
- hsa-miR-34b-3p
- hsa-miR-34c-3p
- hsa-miR-361-3p
- hsa-miR-363-3p
- hsa-miR-367-3p
- hsa-miR-369-3p
- hsa-miR-378a-5p
- hsa-miR-378b
- hsa-miR-378c
- hsa-miR-378d
- hsa-miR-378e
- hsa-miR-378f
- hsa-miR-378h
- hsa-miR-378i
- hsa-miR-379-3p
- hsa-miR-380-3p
- hsa-miR-410-3p
- hsa-miR-411-3p
- hsa-miR-422a
- hsa-miR-4255
- hsa-miR-4262
- hsa-miR-4273
- hsa-miR-4291
- hsa-miR-4310
- hsa-miR-4311
- hsa-miR-433-3p
- hsa-miR-449a
- hsa-miR-449b-3p
- hsa-miR-449c-3p
- hsa-miR-512-3p
- hsa-miR-5195-3p
- hsa-miR-520d-3p
- hsa-miR-522-3p
- hsa-miR-524-3p
- hsa-miR-543
- hsa-miR-544a
- hsa-miR-582-3p
- hsa-miR-591
- hsa-miR-650
- hsa-miR-655-3p
- hsa-miR-656-3p
- hsa-miR-770-5p
- hsa-miR-889-3p
- hsa-miR-92a-1-5p
- hsa-miR-92b-3p
- hsa-miR-935
- hsa-miR-940
